HIF-1 responsive protein RTP801 (DDIT4)
Therapeutic Target Database, clinical trial target

Gene: DDIT4
Synonyms: RTP801; REDD1; REDD-1; Protein regulated in development and DNA damage response 1; DNA damage-inducible transcript 4 protein
Function: Regulates cell growth, proliferation and survival via inhibition of the activity of the mammalian target of rapamycin complex 1 (mTORC1). Inhibition of mTORC1 is mediated by a pathway that involves DDIT4/REDD1, AKT1, the TSC1-TSC2 complex and the GTPase RHEB. Plays an important role in responses to cellular energy levels and cellular stress, including responses to hypoxia and DNA damage. Regulates p53/TP53-mediated apoptosis in response to DNA damage via its effect on mTORC1 activity. Its role in the response to hypoxia depends on the cell type; it mediates mTORC1 inhibition in fibroblasts and thymocytes, but not in hepatocytes (By similarity). Required for mTORC1-mediated defense against viral protein synthesis and virus replication (By similarity). Inhibits neuronal differentiation and neurite outgrowth mediated by NGF via its effect on mTORC1 activity. Required for normal neuron migration during embryonic brain development. Plays a role in neuronal cell death.

Drugs by highest clinical status
Phase 2: PF-04523655
